Organism: Drosophila melanogaster
Source: FlyBase phenotype annotations (phenotypic class, or the anatomical structure affected)

Genes whose perturbation gives this phenotype (1):
- ix (intersex): ix<5> PMID:12448853

Phenotype: female genital disc
Genital disc that gives rise to the vagina and vaginal plates, uterus, parovaria, spermatheca, seminal recepticle, oviducts, female analia and hindgut. (Cohen, 1993).
Identifier: FBbt:00001787
Parent terms: is a genital disc; part of larval abdominal segment 8
